negative regulation of catabolic process
Canis lupus familiaris, Gene Ontology annotations

Any process that stops, prevents, or reduces the frequency, rate or extent of the chemical reactions and pathways resulting in the breakdown of substances.

Identifier: GO:0009895
Synonyms: down regulation of catabolic process; down-regulation of catabolic process; downregulation of catabolic process; negative regulation of breakdown; negative regulation of catabolism; negative regulation of degradation
Parent terms: is a negative regulation of metabolic process; is a regulation of catabolic process
Regulates: negatively regulates catabolic process
Child terms with annotated genes: negative regulation of autophagy (55); negative regulation of nucleotide catabolic process (12); negative regulation of amine catabolic process (1); negative regulation of protein catabolic process (71); negative regulation of glycogen catabolic process (2); negative regulation of lipid catabolic process (17); negative regulation of RNA catabolic process (59); negative regulation of DNA catabolic process (1); negative regulation of receptor catabolic process (1)
Aspect: biological process
Evidence codes: IEA electronic annotation

Genes annotated directly (1):
- ZDHHC7 (zinc finger DHHC-type palmitoyltransferase 7): involved in, IEA

Further genes annotated to more specific terms (211):
A0A8I3P1P7, A0A8I3RTP6, ACACB, ACTN3, ADARB2, ADGRB1, ADRA2A, ALAD, ALK, ANGEL2, APOA2, APOC1, APOC3, AQP11, ATP2B4, ATRAID, AXIN2, AZIN1, AZIN2, BAG5, BAG6, BANP, BCL2, BMF, BOLL,
CAMLG, CBFA2T3, CBX4, CCAR2, CDK5RAP3, CIDEA, CIDEC, CLEC16A, CPTP, CSDE1, CTSA, DAP, DAPL1, DAZL, DDRGK1, DFFA, DHX34, DHX36, DHX9, DKC1, DMWD, DND1, E2F1, EGFR, EIF3H,
EIF4ENIF1, EIF4G1, ELAVL1, ELAVL4, ENDOU, EP300, ERFE, ETFBKMT, FBLL1, FBXL4, FBXO32, FEZ2, FHIT, FLCN, FOXK1, FOXK2, FURIN, GDNF, HDAC4, HDAC6, HFE, HIPK2, HNRNPAB, HNRNPD, IGF2BP1,
IGF2BP3, IKBKE, IL10, IL10RA, IL1B, INS, KAT2A, KDM4A, KLHL22, KLHL40, LARP1, LARP1B, LEP, LEPR, LOC100683619, LOC102154527, LOC119865231, LOC480466, LRPPRC, LRRK2, LZTS1, MAD2L2, MARCHF7, MCL1, MDM4,
MEIOC, METTL14, METTL3, METTL4, MTM1, MTMR9, MTOR, MYD88, N4BP1, NAF1, NCOR1, NOCT, NOP53, NOS2, NQO1, NRDE2, NUPR1, OGT, OPHN1, PFKFB1, PHB1, PHF20L1, PHF23, PIN1, PINK1,
PKP1, PLIN1, PLIN5, PPP1R3B, PPP2CA, PPTC7, PRKAA1, PRKACA, PRKCG, PRMT6, PRRC2A, PSEN1, PSME3IP1, PSMF1, PTPN3, QKI, QSOX1, RASIP1, RBM24, RBM47, RGP1, RIC1, RILP, RNH1, RPL23,
RPTOR, RRAGA, RRAGB, RRAGC, RRAGD, RUBCN, SCFD1, SF3B3, SGTA, SIRT6, SMCR8, SNCA, SNRNP70, SORL1, STAT3, STK33, STYX, SVIP, SYNCRIP, TENT2, TENT4A, TENT4B, TENT5A, TENT5B, TENT5C,
TENT5D, THRAP3, TIGAR, TIMP1, TIMP2, TIMP3, TIMP4, TMEM39A, TNF, TOB1, TRAF2, TRAF3IP2, TRAF5, TRDMT1, TRIM25, TRIM27, TRIM63, TSPO, TTC36, UBQLN4, UBXN1, UFSP2, USP14, USP25, USP30,
USP36, USP38, USP5, USP8, VIP, VPS13C, WDR20, WDR6, WNK1, ZCCHC17, ZFP36
